GO term: behavioral defense response
Species: Mus musculus
Database: Gene Ontology annotations
Description: A behavioral response seeking to protect an organism from an perceived external threat to that organism.
Identifier: GO:0002209
Synonyms: behavioural defense response
Parent terms: is a defense response; is a behavior
Child terms with annotated genes: behavioral fear response (47)
Aspect: biological process
Evidence codes: IMP mutant phenotype; ISO sequence orthology

Genes annotated directly (2):
- Cckbr (cholecystokinin B receptor): involved in, ISO
- Ep300 (E1A binding protein p300): involved in, IMP PMID:19822209

Further genes annotated to more specific terms (47):
Morc1 Gng7 Neurod2 Gabra5 Large1 Slc1a1 Kctd16 Deaf1 Rps6kb1 Lypd1 Esr2 Dpp4 Mapk8ip2 Dbi Htr1a Mecp2 Asic1 Atp1a2 Bdnf Taar4 Als2 Fbxl20 Penk Ankfn1 Drd1
Comt Mdk Oxt Eif4g1 Nr2e1 Cacna1e Grik2 Asic4 Vdac3 Usp46 Grm7 Brinp1 Spire1 Eif4e Slitrk4 Adcyap1 Bcl2 Htr2c Drd4 Pde8b Vdac1 Grin2b
